# Coagulation factor, subgroup, Gla domain

Organism: Homo sapiens
Source: Harmonizome dataset InterPro Predicted Protein Domain Annotations
Set type: protein domain
Association: protein-protein domain associations by sequence similarity to domain signatures
Measurement: association by computational motif search

Genes (12):
F9, GAS6, F2, F7, PROC, F10, PROS1, PRRG2, PRRG3, PRRG4, PRRG1, PROZ

Link: https://www.ebi.ac.uk/interpro/entry/IPR017857
